Organism: Homo sapiens
Source: GenCC gene-disease validity submissions

Genes (1):
- TGM1 (transglutaminase 1): strong (autosomal recessive, Genomics England PanelApp); strong (autosomal recessive, Labcorp Genetics (formerly Invitae)) PMID:9448282 PMID:12542526; definitive (autosomal recessive, Myriad Women's Health); strong (autosomal recessive, PanelApp Australia) PMID:19890349 PMID:24261627; 2 more

Disease: autosomal recessive congenital ichthyosis 1
Identifier: MONDO:0009441
